# hsa-miR-6892-3p

Organism: Homo sapiens
Source: DIANA-TarBase v9

Targets supported by HITS-CLIP (6):
SAV1, DNAJB11, ALG2, CSMD3, TBC1D17, ERBIN
